translation initiation factor activity
Saccharomyces cerevisiae S288C, Gene Ontology annotations

Functions in the initiation of ribosome-mediated translation of mRNA into a polypeptide.

Identifier: GO:0003743
Parent terms: is a translation factor activity
Aspect: molecular function
Evidence codes: IBA biological aspect of ancestor; IDA direct assay; IEA electronic annotation; IGI genetic interaction; IMP mutant phenotype; IPI physical interaction; ISS sequence or structural similarity; NAS non-traceable author statement

Genes annotated directly (33):
- AIM23 (Aim23p): enables, ISS PMID:22457064
- CDC33 (translation initiation factor eIF4E): enables, IEA; IBA; ISS PMID:3062383
- CSN9 (Csn9p): contributes to, IBA
- FUN12 (translation initiation factor eIF5B): enables, IDA PMID:12008673; IDA PMID:9624054; IBA
- GCD1 (translation initiation factor eIF2B subunit gamma): enables, IMP PMID:11707417; IMP PMID:2038327; IPI with GCN3 (has input GCN3) PMID:2038327; IPI with GCD2 (has input GCD2) PMID:2038327; 3 more
- GCD11 (translation initiation factor eIF2 subunit gamma): enables, IMP PMID:23063529; IBA; IEA
- GCD2 (translation initiation factor eIF2B subunit delta): enables, IMP PMID:2038326; IGI with GCN3 PMID:8336705; IBA
- GCD6 (translation initiation factor eIF2B catalytic subunit epsilon): enables, IGI with GCN3 PMID:8336705; IPI with GCN3 (has input GCN3) PMID:8336705; IPI with GCD2 (has input GCD2) PMID:8336705; IPI with GCD1 (has input GCD1) PMID:8336705; 2 more
- GCD7 (translation initiation factor eIF2B subunit beta): enables, IGI with GCN3 PMID:8336705; IPI with GCN3 (has input GCN3) PMID:8336705; IPI with GCD2 (has input GCD2) PMID:8336705; IPI with GCD1 (has input GCD1) PMID:8336705; 2 more
- GCN3 (translation initiation factor eIF2B subunit alpha): enables, IMP (part of positive regulation of translational initiation; part of positive regulation of cellular response to heat) PMID:34223816; IMP PMID:8099443; IDA PMID:8336705; IEA
- HCR1 (translation initiation factor eIF3 core subunit j): enables, IPI with RPG1, PRT1 (has input RPG1; has input PRT1) PMID:11179233; IEA
- HYP2 (translation elongation factor eIF-5A): enables, IDA PMID:21451136
- IFM1 (translation initiation factor 2): enables, IDA PMID:15935987; IEA; IBA
- NIP1 (translation initiation factor eIF3 core subunit c): enables, IDA PMID:9671501; IEA
- PET122 (Pet122p): enables, IMP PMID:2833749; IEA
- PRT1 (translation initiation factor eIF3 core subunit b): enables, IDA PMID:7876188; IDA PMID:9671501; IEA
- RPG1 (translation initiation factor eIF3 core subunit a): enables, IDA PMID:9671501; IEA
- SUI1 (translation initiation factor eIF1): enables, IDA PMID:12008673; IEA; IBA
- SUI2 (translation initiation factor eIF2 subunit alpha): enables, IDA PMID:16565414; IEA; IBA
- SUI3 (translation initiation factor eIF2 subunit beta): enables, IMP PMID:12137565; IEA; IBA
- TIF1 (translation initiation factor eIF4A): enables, IDA PMID:1502180; IDA (part of translational initiation) PMID:1502180; IMP PMID:1502180
- TIF11 (translation initiation complex factor eIF1A): enables, IDA PMID:12008673; IEA; IBA
- TIF2 (translation initiation factor eIF4A): enables, IDA PMID:1502180; IDA (part of translational initiation) PMID:1502180; IMP PMID:1502180
- TIF34 (translation initiation factor eIF3 subunit i): enables, IDA PMID:9671501; IEA; IBA
- TIF35 (translation initiation factor eIF3 core subunit g): enables, IDA PMID:9671501; IEA; IBA
- TIF4631 (translation initiation factor eIF4G): enables, IBA
- TIF4632 (translation initiation factor eIF4G): enables, IDA PMID:22851688; IMP PMID:22851688; IBA
- TIF5 (translation initiation factor eIF5): enables, IDA PMID:12008673; IEA; IBA
- TIF6 (translation initiation factor 6): enables, IEA
- TMA20 (translation machinery-associated protein 20): enables, IBA
- TMA22 (Tma22p): enables, IEA
- TMA64 (Tma64p): enables, IEA; IBA
- YGR054W (translation initiation factor 2A): enables, IDA PMID:12133843; IMP PMID:12133843; IEA; IBA

Complexes and other annotated entities (5):
- Eukaryotic translation initiation factor 2 complex: enables, IDA PMID:8947054
- Eukaryotic translation initiation factor 2B complex: enables, NAS PMID:8506384
- Eukaryotic translation initiation factor 3 core complex: enables, IDA PMID:23105002
- Eukaryotic translation initiation factor 4F complex, variant TIF4631: enables, NAS PMID:10409745
- Eukaryotic translation initiation factor 4F complex, variant TIF4632: enables, NAS PMID:10409745
